Interleukin
Homo sapiens, Human Protein Atlas

Genes (40):
- IL11 (interleukin 11)
- IL36A (interleukin 36 alpha)
- IL34 (interleukin 34)
- IL22 (interleukin 22)
- IL9 (interleukin 9)
- IL36G (interleukin 36 gamma)
- IL36RN (interleukin 36 receptor antagonist)
- IL3 (interleukin 3)
- IL17A (interleukin 17A)
- IL37 (interleukin 37)
- IL7 (interleukin 7)
- IL32 (interleukin 32)
- IL38 (interleukin 38)
- IL20 (interleukin 20)
- IL25 (interleukin 25)
- IL5 (interleukin 5)
- IL26 (interleukin 26)
- IL21 (interleukin 21)
- IL12A (interleukin 12A)
- IL13 (interleukin 13)
- IL33 (interleukin 33)
- IL1B (interleukin 1 beta)
- IL19 (interleukin 19)
- IL17F (interleukin 17F)
- IL36B (interleukin 36 beta)
- IL17C (interleukin 17C)
- IL27 (interleukin 27)
- IL2 (interleukin 2)
- IL4 (interleukin 4)
- IL15 (interleukin 15)
- IL31 (interleukin 31)
- IL24 (interleukin 24)
- IL16 (interleukin 16)
- IL18 (interleukin 18)
- IL17D (interleukin 17D)
- IL1A (interleukin 1 alpha)
- IL17B (interleukin 17B)
- IL23A (interleukin 23 subunit alpha)
- IL12B (interleukin 12B)
- IL10 (interleukin 10)
